Organism: Mus musculus
Source: Enrichr library MGI Mammalian Phenotype Level 4 2024
Set type: genes associated with a phenotype
Resource: http://www.informatics.jax.org/

Genes (11):
Foxq1, Prss8, Krt75, C8ORF44-SGK3, Egfr, Dsp, Krt17, Soat1, Liph, Pkp3, Tgfa

Gene list: Abnormal Hair Medulla MP:0003812
